Disease: autosomal dominant nonsyndromic deafness 69
Species: Xenopus laevis
Database: Alliance of Genome Resources disease annotations
Description: An autosomal dominant nonsyndromic deafness that has material basis in mutation in the KITLG gene on chromosome 12q21.
Identifier: DOID:0110590
Synonyms: autosomal dominant deafness 69; AUTOSOMAL DOMINANT NONSYNDROMIC HEARING LOSS 69; DCUA; Deafness, autosomal dominant 69, unilateral or asymmetric; DEAFNESS, CONGENITAL, UNILATERAL OR ASYMMETRIC; DFNA69
Parent terms: is a autosomal dominant nonsyndromic deafness
Evidence codes: IEA electronic annotation

Associated genes (2):
- kitlg.L (KIT ligand L homeolog): implicated via orthology, IEA based on KITLG (Hsa)
- kitlg.S (KIT ligand S homeolog): implicated via orthology, IEA based on KITLG (Hsa)
